Disease: gastric mucosal hypertrophy
Species: Homo sapiens
Database: Rat Genome Database disease ontology annotations
Description: GASTRITIS with HYPERTROPHY of the GASTRIC MUCOSA. It is characterized by giant gastric folds, diminished acid secretion, excessive MUCUS secretion, and HYPOPROTEINEMIA. Symptoms include VOMITING; DIARRHEA; and WEIGHT LOSS.
Identifier: DOID:8757
Synonyms: familial giant hypertrophic gastritis; Giant Hypertrophic Gastritis; giant rugal hypertrophy of stomach; hypertrophic gastritis; hypertrophic gastropathy; Menetrier's disease
Parent terms: is a gastritis
Evidence codes: ISO sequence orthology

Genes annotated directly (1):
- ATP4B (ATPase H+/K+ transporting subunit beta): ISO PMID:20476858
